Sel1l
Mus musculus, miEAA, miRTarBase mature

microRNAs (7):
- mmu-miR-9-5p
- mmu-miR-450b-5p
- mmu-miR-153-3p
- mmu-miR-335-3p
- mmu-miR-425-5p
- mmu-miR-448-3p
- mmu-miR-129-5p
